Organism: Homo sapiens
Source: MSigDB 2026.2.Hs, GO biological process

Members (12):
LRP4, LAMC1, DAG1, MESD, FZD9, LARGE1, MUSK, DNAJA3, LAMA1, RAPSN, FNTA, LAMB1

Gene list: GOBP_SKELETAL_MUSCLE_ACETYLCHOLINE_GATED_CHANNEL_CLUSTERING
skeletal muscle acetylcholine-gated channel clustering
Exact source: GO:0071340
